Organism: Homo sapiens
Source: Harmonizome dataset GeneSigDB Published Gene Signatures
Set type: PubMedID
Association: gene-PubMedID associations by PubMedID of publication reporting gene signature
Measurement: association by data aggregation

Genes (1277):
TMEM258, KIF15, IL13RA2, NECAP2, SRPK1, UBQLN2, LRRC14, MCM2, CDT1, GGA2, ZNF432, TAX1BP1, CDC42, FIRRM, GPR161, WDR6, PPP3CA, TOR3A, SMAD4, TYMS, MAP3K7, PQBP1, ST6GALNAC5, STAG3, TCF12,
PIK3C3, TAF5, YKT6, MATR3, MAGEH1, MSH2, SART3, CEP192, INTS11, CASK, CCT8, ITPA, GNPDA1, MAML1, FANCG, TRAM1, HMGN1, CSE1L, NUP160, PPP1R10, PARPBP, RNF111, POLR3D, UBE2C, DLEU2,
PCMT1, TXNL1, E2F8, AHCY, ZNF93, MTMR6, GART, COL6A2, IFI44, CDKN3, MGAT4B, ZNF451, LSM2, BCL10, ZDHHC6, RABL6, BARD1, ANKRD27, RER1, PLXDC1, XRCC2, QTRT2, SEC61G, PEG10, TIMM13,
FABP3, TOP2A, ATP6V0B, ZWILCH, SETDB1, ZZZ3, ARMC9, TGFB1, C2CD5, PSRC1, SHCBP1, KIF14, SAE1, FUS, HARS2, DCLRE1C, CASP8AP2, PAXIP1, DONSON, TICAM2, ZNF226, LTBP1, ZBTB24, WDR55, DYRK1A,
SDC1, RNF8, MRPL48, EPHA7, KRABD4, TMEM131, PDE6D, TATDN2, CAPZA1, SRP72, DHX40, ATF5, RAD51, SET, HSPBAP1, CENPS, DNAJC10, DKC1, DCPH1, TACC3, KCTD13, MRPL13, UROD, ZNF345, ASCC3,
CTPS2, APH1A, MAPK1, PBK, LSM5, USP1, SMOX, RNGTT, HELLS, SYMPK, LMNB1, PIMREG, DIABLO, EXOSC8, H2BC5, MYLIP, ACTR6, IFT81, SS18L1, DOCK10, APAF1, AMMECR1, MFAP2, ZNF529, TRIT1,
CEP43, NUP42, TMEM51, ZNF532, ARF4, H2AZ1, MAP1B, SUZ12P1, ZNF606, HOXA9, P3H1, FBL, MAGED2, MAPKAPK5-AS1, KCTD5, ZBTB35, PIP5K1A, ZNF223, RP2, EMC1, KIF4A, NUCB2, ZNF84, PARP2, NAV2,
RBM10, MAPK7, POGLUT2, FANCL, FBXO5, ESPL1, CKAP5, DUS4L, C1orf174, RFC5, ATP13A1, RFK, HDAC3, EIF4E2, RBM4B, AURKA, MICB, DHFR, CDC25B, CHST1, NDRG3, STRA13, SLC11A2, TMEM14A, CITED1,
EPHB3, TRMT13, SMARCA4, MTO1, COIL, MYCBP, GLT8D1, SSR1, SLC39A7, CLTC, ILF3, SLC35D1, COMMD8, POLQ, DIDO1, C6orf62, CEP55, KHDRBS1, RFXANK, GPHRA, PHTF2, APTX, PRPSAP2, ATP7A, TPM4,
MCM5, PPIB, NPAT, ESM1, MRPL9, PRCC, LUZP1, RPN1, UBE2S, CNTNAP2, DNAJC16, C1D, KIF3A, EDRF1, CLIC4, RNASEH2A, ZNF83, TTK, ZNF133, ZNF200, PSMB2, TUT4, RABEP2, CKAP4, PHF8,
SLC35A2, CCNL2, P4HB, CCT6A, ZCCHC10, MTF2, ATG3, SPATS2, MYDGF, FANCE, RFC2, STMN1, MTMR11, ATP5MC1, HOMER3, PCDHGA11, SF3A3, PSMB7, DTYMK, GFUS, ZWINT, CYBC1, GGH, PTBP2, ACAT2,
RARS1, RANBP17, NF1, ATAD2, TMEM33, ZNF506, RAB8B, FCGR1A, ELOVL4, SH3PXD2A, KLHL22, ADAM10, ACTR2, CHD8, SMCHD1, GNL1, EIF2B5, MCM6, SFXN1, TIA1, TMED9, NGLY1, RUVBL1, SNX24, ANKMY2,
MTX1, TPST1, GUCY1A2, PRPF31, LDLRAP1, SAFB, SMS, PSMC4, SNX4, RPS21, DGCR8, SFMBT1, RAD51AP1, GABPA, ZNF222, POLR2H, ERCC3, TMF1, ACIN1, NFYA, EXOSC10, SHOX2, MAST2, MYBL1, LMO4,
AMACR, TIPRL, NDC1, MTMR2, NOMO3, COL6A1, LAPTM4B, IGHG1, RDH14, SSBP2, PIN4, PLEKHO1, NPAS2, DNAJC9, LYPLA1, DENND2B, RIF1, MCM7, BACH2, DBN1, CCDC6, ABCC10, SRD5A1, APOBEC3B, EEF1E1,
SUCO, RITA1, COQ2, SCG2, CDKN2A, ZNF43, EEA1, SH3BGRL3, BIRC5, IGF2BP3, RAB23, RBM22, TPX2, AKAP8L, SMARCC1, TRIM37, FBXL6, BRWD1, ETV5, PSMA5, NUP43, ELP1, PAFAH1B3, USP9X, SOX11,
RFC3, DTL, SLC30A9, BGN, SUMO4, RAB15, HGS, TMED3, TXLNA, JTB, PRPF3, SEPTIN9, IRF3, CPNE1, URI1, PGF, ZNF329, BICD2, AGGF1, DAPK3, THUMPD1, PSMD10, H2BC21, SOX9, SERPINB3,
PPIH, SYNJ1, BUB1B, AKAP10, CEP170, TRAPPC2, CD47, POLD2, HMG20B, CUL7, CSTPP1, TBL2, RFC4, RCN3, RALGPS1, TOPBP1, COPS3, ADNP, FZR1, CLGN, PPP1R8, KHDC4, ILF2, TMPO, SLC4A7,
CENPF, LUC7L2, SFN, SCFD1, HSF2, SUPT20H, THOC2, ZFP37, PRPF39, ITGA4, BAX, TCF3, TASOR2, PLXNA3, PDIA4, APP, YTHDF2, NUP155, ZNF292, SNRPG, POP4, TK1, FKBP10, GNAI3, EPS15L1,
RPP40, KDELR1, ETNK1, ATAD3A, TRMU, MGAT2, PRKAA1, XPO7, H2AX, VBP1, NSD2, PRIM1, ZNF587, VDAC3, POGZ, TOMM70, FEM1B, SLC25A24, MEA1, SACS, EHMT2, MMP1, FLCN, OSBPL11, PDCD5,
OSGEP, PIGN, MDC1, HMGN4, KIF20A, ZNF211, PHF21A, RPA2, AKAP8, GDF11, SERPINE2, SUMO2, ZNF189, STAU1, PCOLCE, ACOT7, IBTK, MLLT11, ERBIN, ANKRD49, PPP1R3C, PPT1, MCM3, ZNF318, CCNE1,
ZFR, NCOA6, SOAT1, GMDS, CASP3, TUT7, CRABP2, GTSE1, MMP14, TAF11, PCNP, GANAB, SSX2IP, PAK4, HMMR, NFKBIE, POLG2, ZNF184, MORF4L2, ATP6V1G1, DPM1, RNMT, SPAG5, SPATA6, TRPC1,
SMURF2, HSPA4, PLK1, IPPK, GPR107, EVL, ZFYVE16, C5orf15, DNM1, ACTR5, PSMA4, BTAF1, MTCL1, DDX46, SYCP1, UFD1, PSMD13, PLK4, DIRAS3, ARHGEF10L, ANP32E, ZNF500, ZIC1, KDELR2, ALMS1,
UBE2V2, RPL31, ME2, ZMPSTE24, ATP8B2, SEC23B, ENSA, YY1AP1, TIAL1, AURKB, MAGED1, SUZ12, KNTC1, ETV1, LMAN2L, PABPN1, NUDT1, ANTXR1, SOCS6, FGD1, RUSC1, RAD9A, AP1G1, RNF5, SAP130,
MRGBP, KLHL7, HSPA5, GTPBP8, NCK1, TTF1, XRCC1, CSTF3, CNOT6, MEMO1, BIRC2, PPAT, PAX6, TMEM45A, RALA, RANBP6, PYCR1, DGCR2, DNAJC7, PDCD6, NDE1, APEX2, POLE2, DPY19L1, VGLL4,
PRAF2, IPO9, PIGC, TRIM28, KIF18A, ZFP30, SUPT5H, ARHGEF18, ALDH18A1, KCTD7, PIGK, PPIC, SPIDR, EIF4E, TMEFF1, POFUT2, SLC25A13, GTF3C1, TDO2, DCN, CLK2, ST6GALNAC4, CDC7, COPS4, POLR3K,
RNF130, CKS2, USP39, CACYBP, GDI1, PIAS3, TRIM38, CD2BP2, CSNK1G2, ABHD10, CDK5, ZNF302, ELOVL2, YWHAQ, TJAP1, EIPR1, KLHL9, OSBPL3, RAD51C, NARF, TP53BP1, AP5Z1, SEM1, STXBP3, EIF1AX,
CCNF, ARMCX2, LMNB2, FOLH1, RPN2, TLK2, CDCA8, CDK2, EXTL2, DPAGT1, SMG8, CCNE2, CAD, LRRC17, FIBP, DPY19L4, MAGOH, ABCD3, ADAM9, ELMO2, ACTR3, MAP4K4, TFDP1, TMEM259, GMNN,
MPHOSPH9, MACO1, AFG2B, FARP1, KPNA2, HOXA10, GON4L, GRSF1, CBX1, TUFT1, SCAMP1, EED, MRE11, TRIM52, KIF23, G3BP2, LARS2, MAGED4, DPYSL3, XPNPEP1, SEC61A2, TUSC3, USP11, BUB1, SNRPA1,
MTMR4, GGA1, EFNA4, YTHDF1, SMNDC1, FGD6, DBF4, DGUOK, NUP85, SLC9A1, ATP6AP2, PLOD3, DVL3, RSRC1, ZNF180, FBXO38, CENPE, ABI1, PRKCSH, SKP2, METTL3, MRTFA, AP2M1, MDK, KYNU,
CDCA3, EZH2, BUB3, DPM2, EIF2AK1, ITGB3BP, STK32B, ZNF146, RBBP6, BRCA2, NASP, CDC20, AP3M2, CMTM6, TMEM106B, SUPT4H1, FGFR1, CAPZA2, BRD8, POLB, MELK, ZNF20, ZSCAN9, MRPL39, GPSM2,
ELF4, H2BC9, UBE2A, UBP1, PCNT, ARMCX6, ARFGEF1, NIPBL, FTSJ1, EPHB2, LRRC40, DLGAP4, FOXM1, MAGEF1, POLR3F, CDC5L, ZDHHC13, DAP, SSRP1, BRF2, CTTN, COL6A3, DEPDC1, BANF1, OFD1,
ASB1, ZNF267, ZNF224, OLFML2B, TMCO1, UBE2Z, ASF1B, RSRP1, RNF24, PAQR3, MAZ, GBA1, HIBADH, POT1, APPBP2, MYO9B, U2AF2, CABYR, PCLAF, THOC1, CDC25C, FN1, ZNF623, CLSTN1, NEIL3,
BET1, PTPA, CALM3, EVC, CANT1, SAC3D1, ZMYM4, POLD1, PTK7, TMEM39A, MCM10, LMAN1, CCNB1, CDS1, TIMELESS, ZBTB5, ANKRD10, HDAC2, CENPA, HMGB3, ZBTB11, USP48, WDR4, TEX10, AP3S1,
PSMC2, SALL1, IFT52, OIP5, DDX49, TIMM44, SLC30A5, NOMO2, KIF2C, OGG1, COL1A1, AMPD2, SNAI2, GET3, TTLL5, NETO2, ZNF322, FDPS, COPB2, C17orf75, SLC35B1, SRP19, ATG12, DCHS1, DNMT3B,
STT3A, VANGL1, MORC2, MAP3K1, CCNA2, NUP62, DYNLT1, PEX6, PHF20L1, HS2ST1, MRM2, ZNG1B, ISG20L2, ZNF248, PPP1R12A, E2F3, CIT, KIFAP3, AHDC1, CLPTM1, FEN1, CHIC2, TAF2, CROT, GID8,
SIPA1L3, DOLPP1, SLC25A17, ARFGAP1, CCHCR1, NOL8, ZNF217, RNF170, SCAMP3, MTRF1, GOLGA5, NREP, CHAF1A, ECT2, YTHDC2, CDC23, LRRC49, NUSAP1, ARFGAP3, SYT11, ZNF287, KCNJ2, SSR2, HSPA14, ELF2,
CBX3, SECISBP2, CCDC14, PSIP1, ASPM, VRK1, ZNF551, BAG2, PDSS2, POP7, ACTL6A, RUFY3, METTL4, BTBD3, NBPF1, AP1S2, CDCA4, RPA1, HMGB2, KLHL41, TRRAP, GSS, BRCA1, SLC39A6, RBBP8,
MSH6, CHMP5, PSENEN, CA12, KPNB1, PHACTR4, CNOT9, CEP76, DAXX, PAF1, DCK, PKNOX1, DTX2, H1-0, B4GALT4, RPS6KB1, DYRK2, DEK, CEP83, NSUN5, JPT1, AP1S1, CIZ1, PEX1, RAE1,
APC, ACYP1, DFFB, POLE3, TFPT, RAP2C, EPM2AIP1, RCC1, RAB5C, SNRPD1, LSM4, ARL3, PIAS4, KHSRP, RINT1, TNPO2, PRPF40A, DHX29, TUBB, PPP4R2, REEP4, SLC33A1, RB1CC1, DNMT1, SQLE,
GOLGA2, DHX8, CSNK1G3, HDAC6, TCEAL9, BMP2K, DNM2, FAM111A, TYK2, RAP2B, TRIM24, MYNN, SRP54, MARCKSL1, GBP1, ARHGEF9, WDR70, SCNM1, PRC1, NOC2L, RRBP1, DHPS, DCP2, RAD54B, MXRA5,
CNTNAP1, LSM7, NMU, SEC61A1, PAICS, MKI67, CHD1L, CETN3, STAG2, RAD1, MAN1B1, INPPL1, PDSS1, ZNF74, MCTS1, RECQL, TNKS2, PIGA, C1orf54, TRMT5, TMEM38B, RALY, OAZ1, PLOD1, PLAAT4,
SRPRB, TIAM1, PANK2, CASP6, WNT5B, GRWD1, ZSCAN26, TRIP13, RBM8A, PSME2, PFDN6, RAB13, OXSM, PPARD, MRPS12, TEFM, TBC1D31, GUF1, RCN2, TRO, DENR, NCBP1, CENPU, TRIM23, SPAST,
ZNF236, RAI14, MAD2L1, NAP1L1, WDR1, SF3B4, CEP152, ULK2, ZNF573, MED8, H4C8, COL16A1, PFDN4, NUP205, UPF3B, DIAPH1, NXT2, TROAP, SMG5, RRM1, ARMCX5, CEP15, BLZF1, GALNT7, OTUD3,
CSTF1, ZNF273, FSCN1, ENTR1, YEATS2, PRND, SHQ1, SLC9A6, RAPGEF6, TOP3A, GUCY1B1, MORC3, CNOT7, PSD3, SCML1, FIP1L1, HSPH1, PTBP1, COPS8, HDGF, BTN3A3, PRORP, EIF4G3, COL7A1, DZIP1,
MGA, GLMN, RPE, HDAC1, SUB1, RACGAP1, CDH2, GAL3ST4, DCTN3, MTFR1, CDC27, DDOST, PBX2, MARCHF6, SMO, CCT5, PDCL, NELFE, SEC24D, MNS1, STIL, PLXNC1, DNAJC13, CCNB2, SEPTIN8,
HPRT1, SH3GL1, SERP1, NR2C1, KRIT1, SERF1A, PCNA, FZD7, SYCP2, NSF, COL13A1, ARHGAP11A, ADAM12, EFS, POLD3, HMGN2, FMR1, COPS7B, TAF6, GTF2E1, TDG, PSMB4, GBF1, EXOSC9, PGAP1,
ADAR, PNN, WDHD1, SNX1, NFATC2IP, SNX27, COLGALT1, HTATSF1, EBP, RABGAP1L, NSUN3, ARMC1, PSMC3IP, C9orf40, ZKSCAN7, CEP57, ARMCX3, CDC6, POLR2B, CCZ1B, TOP2B, BSCL2, GOLPH3, CPOX, GAPVD1,
ZNF227, CHERP, UBL5, LIG1, MRPS10, PAGR1, RBM12B, NPM3, RBBP4, TMED7, CDK10, SEC61B, CPNE9, DCTN5, ADD3, JRKL, CALU, PANK4, RFWD3, ABI3BP, PKN2, COL3A1, PNMA2, XPO1, SAP30,
PRPS2, COL1A2, PRKDC, CACTIN, ALG6, SS18L2, CCNT2, ADCY1, ZMYM1, ZNF12, FUBP1, DHX15, SP3, WDR62, ZNF571, MFN1, CEP70, MBD4, YY1, APBA3, COL21A1, KIF11, KREMEN2, CKAP2, DMXL1,
GOLT1B, RBBP7, PRPF4, TAF4, SULT1C2, HMGN3, ACOT8, SRRM1, CASP9, SNX7, SCAMP4, PCNX4, MACROH2A1, GMPS, PREPL, ADORA2B, LHX2, TPP2, TUBG1, S100PBP, MAF, NONO, PRP4K, COPG1, PSME4,
DMTF1, PRMT3, FAM106A, CLEC4A, PTTG1, NOL11, TARDBP, NEK2, RUNX1, SH3GL2, GPX7, PEX3, BICD1, SAFB2, TMEM97, ANKHD1, ZNF443, RRM2, SETD4, LRRC42, TSPYL4, ARL15, PRUNE1, CALR, CHEK1,
TRIO, ARNT

Set: 18310505-TableS7
Study: PMID:18310505
Link: http://genesigdb.org/genesigdb/signaturedetail.jsp?signatureId=18310505-TableS7
